Organism: Xenopus tropicalis
Source: Gene Ontology annotations
Aspect: cellular component
Evidence codes: IBA biological aspect of ancestor; IEA electronic annotation; ISS sequence or structural similarity

Genes annotated directly (5):
- anapc13 (anaphase promoting complex subunit 13, gene 1): part of, IEA; ISS; IBA
- anapc15 (anaphase promoting complex subunit 15): part of, IEA; ISS; IBA
- anapc16 (anaphase promoting complex subunit 16): part of, IEA; ISS
- mad2l2 (mitotic arrest deficient 2 like 2): part of, ISS
- ube2s (ubiquitin conjugating enzyme E2 S): part of, ISS

Genes annotated directly: part of, IEA; IBA (7):
- anapc1 (anaphase promoting complex subunit 1)
- anapc10 (anaphase promoting complex subunit 10)
- anapc11 (anaphase promoting complex subunit 11)
- anapc4 (anaphase promoting complex subunit 4)
- anapc5 (anaphase promoting complex subunit 5)
- cdc23 (cell division cycle 23)
- cdc26 (cell division cycle 26)

Genes annotated directly: part of, IEA (7):
anapc13.2, LOC100494013, LOC108644504, LOC108645757, LOC116406484, LOC116408778, LOC116408780

Genes annotated directly: part of, IBA (7):
- cdc27 (cell division cycle 27)
- fzr1 (fizzy/cell division cycle 20 related 1)
- anapc2 (anaphase promoting complex subunit 2)
- cdc20 (cell division cycle 20)
- cdc16 (cell division cycle 16)
- anapc7 (anaphase promoting complex subunit 7)
- cdc20b (cell division cycle 20B)

GO term: anaphase-promoting complex
A ubiquitin ligase complex that degrades mitotic cyclins and anaphase inhibitory protein, thereby triggering sister chromatid separation and exit from mitosis. Substrate recognition by APC occurs through degradation signals, the most common of which is termed the Dbox degradation motif, originally discovered in cyclin B.
Identifier: GO:0005680
Synonyms: anaphase promoting complex; cyclosome
Parent terms: is a nuclear ubiquitin ligase complex; is a cullin-RING ubiquitin ligase complex
